Congenital Fusion Of Ribs
Homo sapiens, Harmonizome dataset DisGeNET Gene-Disease Associations

Link: https://www.disgenet.org/browser/0/1/0/C0265695
Set type: disease
Association: gene-disease associations curated from genetic association studies
Measurement: genetic association by data aggregation from genome-wide association and other genetic association studies

Genes (36):
ROR2, SUFU, RERE, FGFRL1, HES7, NSD2, RECQL4, PTCH2, MESP2, KCNAB2, SIM1, CPLX1, NELFA, NXN, GLI3, SKI, MYH3, SON, CTBP1, GABRD, COG1, ANKRD11, LETM1, ACTB, TMCO1,
PTCH1, DLL3, SOX2, CHRNG, SIX6, FOXO1, RIPPLY2, LFNG, TBX2, MAP3K7, PRDM16
